Organism: Rattus norvegicus
Source: Rat Genome Database disease ontology annotations
Evidence codes: ISO sequence orthology

Genes annotated directly (4):
- Il1rn (interleukin 1 receptor antagonist): severity, ISO PMID:10341365
- Cat (catalase): ISO PMID:22532869
- Comt (catechol-O-methyltransferase): severity, ISO PMID:24762091
- Ccl2 (C-C motif chemokine ligand 2): ISO PMID:19924498

Further genes annotated to more specific terms (14):
- C3 (complement C3)
- Cfb (complement factor B)
- Dock11 (dedicator of cytokinesis 11)
- Gstm1 (glutathione S-transferase mu 1)
- Havcr2 (hepatitis A virus cellular receptor 2)
- Ikbkg (inhibitor of nuclear factor kappa B kinase regulatory subunit gamma)
- Lta (lymphotoxin alpha)
- Otulin (OTU deubiquitinase with linear linkage specificity)
- Psmb8 (proteasome 20S subunit beta 8)
- RT1-CE13 (RT1 class I, locus CE13)
- Serpina1 (serpin family A member 1)
- Tnf (tumor necrosis factor)
- Tnfrsf13b (TNF receptor superfamily member 13B)
- Vdr (vitamin D receptor)

Disease: fibromyalgia
A syndrome that is is characterized by chronic widespread musculoskeletal pain, fatigue, sleep disturbances, cognitive dysfunction and depression.
Identifier: DOID:631
Synonyms: Diffuse Myofascial Pain Syndrome; fibromyalgia-fibromyositis syndrome; Fibromyalgias; Fibrositis; Muscular Rheumatism; Primary Fibromyalgia
Parent terms: is a muscular disease; is a rheumatic disease; is a syndrome; is a myositis
Child terms with annotated genes: panniculitis (14)
